Disease: protein-energy malnutrition
Species: Rattus norvegicus
Database: Alliance of Genome Resources disease annotations
Description: A nutritional deficiency disease that is characterized by inadequate dietary protein and calories, which can have profound systemic effects including decreased metabolism, altered tissue distribution, compromised immunity, and impaired growth, and has material basis in dietary deprivation.
Identifier: DOID:11801
Synonyms: protein calorie malnutrition; protein-energy malnutritions
Parent terms: is a nutritional deficiency disease; is a Protein Deficiency
Evidence codes: IDA direct assay; IEP expression pattern

Associated genes (5):
- Btg1 (BTG anti-proliferation factor 1): marker, IEP PMID:11952159
- Lipc (lipase C, hepatic type): implicated, IDA PMID:7666262
- Cyp19a1 (cytochrome P450, family 19, subfamily a, polypeptide 1): marker, IEP PMID:20018485
- Alb (albumin): marker, IEP PMID:9235366
- Cox4i1 (cytochrome c oxidase subunit 4i1): marker, IEP PMID:18725894
